Global developmental delay-visual anomalies-progressive cerebellar atrophy-truncal hypotonia syndrome
Homo sapiens, Orphanet rare diseases and associated genes

Global developmental delay-visual anomalies-progressive cerebellar atrophy-truncal hypotonia syndrome is a rare, genetic, neurological disorder characterized by mild to severe developmental delay and speech impairment, truncal hypotonia, abnormalities of vision (including cortical visual impairment and abnormal visual-evoked potentials), progressive brain atrophy mainly affecting the cerebellum, and shortened or atrophic corpus callosum. Other clinical findings may include increased muscle tone in the extremities, dystonic posturing, hyporeflexia, scoliosis, postnatal microcephaly and variable facial dysmorphism (e.g. deep-set eyes, gingival hyperplasia, short philtrum and retrognathia).

Identifier: ORPHA:480898
Parent terms: is a Multiple congenital anomalies/dysmorphic syndrome-intellectual disability; is a Genetic multiple congenital anomalies/dysmorphic syndrome-intellectual disability; is a Rare genetic ophthalmic disorder with cortical involvement; is a Syndrome with a cerebellar malformation as a major feature; is a Rare ophthalmic disorder with cortical involvement

Associated genes (1):
- EMC1 (ER membrane protein complex subunit 1): disease-causing germline mutation(s), PMID:26942288
